secretroy cells COPD Vs control
Homo sapiens, Enrichr library Enrichr Users Contributed Lists 2020

Set type: gene lists contributed by users
Resource: https://maayanlab.cloud/Enrichr

Genes (56):
- AKR1C1 (aldo-keto reductase family 1 member C1)
- AKR1C2 (aldo-keto reductase family 1 member C2)
- AKR1C3 (aldo-keto reductase family 1 member C3)
- AKR1C4 (aldo-keto reductase family 1 member C4)
- AZGP1 (alpha-2-glycoprotein 1, zinc-binding)
- BPIFA1 (BPI fold containing family A member 1)
- BPIFB1 (BPI fold containing family B member 1)
- CD74 (CD74 molecule)
- CKLF (chemokine like factor)
- CLCA2 (chloride channel accessory 2)
- CLDN10 (claudin 10)
- CXCL5 (C-X-C motif chemokine ligand 5)
- CXCL6 (C-X-C motif chemokine ligand 6)
- CYB5A (cytochrome b5 type A)
- CYP1B1 (cytochrome P450 family 1 subfamily B member 1)
- CYP4X1 (cytochrome P450 family 4 subfamily X member 1)
- DUSP23 (dual specificity phosphatase 23)
- DUSP4 (dual specificity phosphatase 4)
- EDN1 (endothelin 1)
- EPHX1 (epoxide hydrolase 1)
- FBXO2 (F-box protein 2)
- FYB1 (FYN binding protein 1)
- GSTA1 (glutathione S-transferase alpha 1)
- GSTA2 (glutathione S-transferase alpha 2)
- GSTA3 (glutathione S-transferase alpha 3)
- GSTA5 (glutathione S-transferase alpha 5)
- GSTO1 (glutathione S-transferase omega 1)
- HLA-DRA (major histocompatibility complex, class II, DR alpha)
- HLA-DRB1 (major histocompatibility complex, class II, DR beta 1)
- HLA-DRB3 (major histocompatibility complex, class II, DR beta 3)
- HLA-DRB4 (major histocompatibility complex, class II, DR beta 4)
- HLA-DRB5 (major histocompatibility complex, class II, DR beta 5)
- HMGB3 (high mobility group box 3)
- IL6 (interleukin 6)
- IRX3 (iroquois homeobox 3)
- KLK11 (kallikrein related peptidase 11)
- LXN (latexin)
- MDK (midkine)
- NEAT1 (nuclear paraspeckle assembly transcript 1)
- NQO1 (NAD(P)H quinone dehydrogenase 1)
- PCSK1N (proprotein convertase subtilisin/kexin type 1 inhibitor)
- PIGR (polymeric immunoglobulin receptor)
- PLAT (plasminogen activator, tissue type)
- PROM1 (prominin 1)
- PSCA (prostate stem cell antigen)
- PTGES (prostaglandin E synthase)
- RARRES1 (retinoic acid receptor responder 1)
- RGCC (regulator of cell cycle)
- RNF39 (ring finger protein 39)
- SCGB1A1 (secretoglobin family 1A member 1)
- SCGB3A1 (secretoglobin family 3A member 1)
- SCPEP1 (serine carboxypeptidase 1)
- SELENOM (selenoprotein M)
- TF (transferrin)
- TGM2 (transglutaminase 2)
- TMEM45A (transmembrane protein 45A)
